G26915XM
Homo sapiens, Harmonizome dataset GlyGen Glycosylated Proteins

Link: https://glygen.org/glycan/G26915XM
Set type: glycan
Association: protein-ligand (chemical) associations curated from protein association studies
Measurement: association by literature curation

Genes (25):
APOD, ASPN, ATRN, AZGP1, BGN, CP, F2, F3, GLG1, GNS, GOLM1, GOLM2, HP, HPX, IFI30, KLK3, LGMN, LOX, MUC2, PIP, PLAT, POSTN, PTGDS, SLC12A2, WFDC2
